Organism: Homo sapiens
Source: ChEA3 tissue library, lymphatic
Content: genes co-expressed with the factor in samples of this tissue

Co-expressed genes (300):
ADAMTS4 ARC MEDAG TWIST2 FOSL1 PMP22 HAS1 SPSB1 ARHGEF15 C16orf89 CALB2 TRIB1 SOCS3 RUSC2 TIMP4 PLIN4 PLIN1 LEP CDC42EP2 C1QTNF1 FAM43B MYC AQP7 C11orf96 NR4A3
ABLIM3 LIPE MPP3 PLPP3 ADAMTS3 TRARG1 HAS2 EMP1 C2orf66 MMP19 OSR1 ERRFI1 PCOLCE2 CCN1 CD248 AQP7P4 TNMD C11orf91 SYNPO FSTL3 SLCO2A1 ABL1 PLAAT5 STEAP4 ECRG4
CNRIP1 NR4A1 VEGFC GFPT2 CRISPLD2 IGKV1OR10-1 AQP7P5 DEPP1 AVPR1A PLAT THBS4 BARX1 FBLN2 NGF HTRA3 CDR2L MT1A IER3 CYGB CILP GADD45A PI16 HEYL TUBB2A CCDC80
SH3PXD2B TPPP3 RTL5 SAMD4A ITIH5 C1orf198 LMNA NUMBL CRYAB GPD1 SLC12A4 AQP1 CXCL14 THRSP HBEGF CBLN4 NCS1 THBD FAM180A LPL SLC19A2 SOD3 MAP3K6 AOC3 NFIX
ADAMTS15 FIBCD1 HSPB7 CTIF MRAS CDKN1A EGR1 INHBB SCARA5 KLF9 SOX7 RND3 PPP1R1A TP53INP2 ATP1B3 SPRY1 PENK IGHV3OR15-7 PNPLA2 GPR4 ITGA7 FSTL1 OLFML3 RCAN1 C1QTNF5
PXDC1 NFIL3 PDLIM4 PID1 MPL FAM89A SCN4B CSRNP2 PODN SRPX MAPK7 PHLDB1 MITF C1QTNF4 SLIT3 ERF C3orf36 ZNF385D SMOC2 HEPN1 PGRMC2 PHLDB2 FERMT2 ESAM RBPMS
ADM MFAP5 IGFBP5 CCDC3 FOSL2 BOC PHF13 PPRC1 ADAMTS1 NBL1 MGLL PALMD PROCR EBF2 NFE2L2 SHB TM4SF1 TCF7L1 TEX26 RNASE1 GADD45B EFEMP2 CD34 LHFPL6 MT1E
RGS7BP CHSY1 PALM CPXM2 RP11-407P15.2 BCL2L2 DOCK6 PARVA ITPKC HSPB8 PDLIM1 PRRT4 SORBS1 IGHV3-65 RHOB LAPTM4A C1R ISLR SEMA3G TGFB3 FBLN7 BMERB1 MGP CX3CL1 MN1
CILP2 TGFB1I1 CFD SFRP1 RDH5 ID4 SBDS TNXB CCL2 ECM2 STX12 RRAS PEA15 KLHL21 YWHAG ZFAND5 FNIP2 PPP2CB SULF2 NGRN SCHIP1 LOX PRRX2 RECK ACKR3
MSRB3 CEACAM19 TMEM185B APCDD1L DPT ANGPTL2 TIMP2 C17orf58 SDC2 ZDHHC9 GHR NACAD FGFR1 KLF4 RP11-116B13.1 TEAD2 AC013461.1 A4GALT VKORC1L1 SPRY4 SLC7A10 FBLN1 CYB5D1 PROS1 GASK1A
CBARP GPR3 LATS2 CEP170B DLC1 MIDN HSPB1 DOC2B CNOT12 SH3D19 MYZAP SMIM17 COL6A1 OAF PLAAT3 ITPRIP TMEM74B GYG2 ITGA10 PRELP COL6A2 EPHX1 GNA11 AOC2 BCL6B
SASH1 ATP1A2 PANX1 TLNRD1 MMP28 REXO2 MT1JP CXCL2 EGFL8 YBX3 PMEPA1 RDH10 BOD1 CCL8 DCUN1D3 FHL1 TUBB6 MAT2A PPP1R13L CLCF1 TAMALIN CSNK1E MXRA8 SSH1 MFAP4

Transcription factor: SNAI1 (snail family transcriptional repressor 1)
